Organism: Schizosaccharomyces pombe
Source: Gene Ontology annotations
Aspect: molecular function
Evidence codes: IBA biological aspect of ancestor; IC inferred by curator; IDA direct assay; IMP mutant phenotype; ISO sequence orthology; NAS non-traceable author statement

Genes annotated directly (10):
- bdp1 (transcription factor TFIIIB complex subunit Bdp1): enables, IC
- brf1 (transcription factor TFIIIB subunit Brf1): enables, IMP (part of transcription initiation at RNA polymerase III promoter) PMID:12682361; IBA
- sfc1 (transcription factor TFIIIC subunit Sfc1): enables, IDA PMID:10906331; IBA
- sfc2 (transcription factor TFIIIA): enables, IDA PMID:10906331; IDA (part of transcription initiation at RNA polymerase III promoter) PMID:12087160; IDA PMID:12888341
- sfc3 (transcription factor TFIIIC subunit Sfc3): enables, IDA PMID:10906331; IBA
- sfc4 (transcription factor TFIIIC subunit Sfc4): enables, IDA PMID:10906331; IBA
- sfc6 (transcription factor TFIIIC subunit Sfc6): enables, IDA PMID:10906331; IBA
- sfc7 (TFIIIC subunit Sfc7): enables, ISO (part of transcription initiation at RNA polymerase III promoter)
- sfc9 (transcription factor TFIIIC complex subunit Sfc9): enables, IC
- tbp1 (TATA-binding protein): enables, ISO (part of transcription initiation at RNA polymerase III promoter)

Complexes and other annotated entities (2):
- General transcription factor TFIIIC complex: enables, NAS PMID:23921640
- General transcription factor TFIIIB complex: enables, NAS PMID:12682361

GO term: RNA polymerase III general transcription initiation factor activity
A general transcription initiation factor activity that contributes to transcription start site selection and transcription initiation of genes transcribed by RNA polymerase III. Factors required for RNA polymerase III transcription initiation include TFIIIA, TFIIIB and TFIIIC. RNA polymerase III transcribes genes encoding short RNAs, including tRNAs, 5S rRNA, U6 snRNA, the short ncRNA component of RNases P, the mitochondrial RNA processing (MRP) RNA, the signal recognition particle SRP RNA, and in higher eukaryotes a number of micro and other small RNAs, though there is some variability across species as to whether a given small noncoding RNA is transcribed by RNA polymerase II or RNA polymerase III.
Identifier: GO:0000995
Synonyms: RNA polymerase III general initiation factor activity
Parent terms: is a general transcription initiation factor activity
